CHARCOT-MARIE-TOOTH DISEASE AXONAL
Homo sapiens, Enrichr library ClinVar 2025

Set type: genes associated with a disease
Resource: https://www.ncbi.nlm.nih.gov/clinvar/

Genes (16):
IGHMBP2 LRSAM1 GDAP1 HSPB8 DYNC1H1 HSPB1 SPG11 MMP12 NEFH DHTKD1 AARS1 NAGLU MORC2 JPH1 TRPV4 MARS1
